Transcription factor: OTP (orthopedia homeobox)
Species: Homo sapiens
Database: ChEA3 tissue library, cervix
Content: genes co-expressed with the factor in samples of this tissue

Co-expressed genes (300):
KIF17, ABCG8, RBPJL, CRB2, CELA2B, FCF1P6, RP13-672B3.5, GNAT1, RP11-681L4.2, MATN4, ODF4, IFNA7, AC073072.6, RAPSN, COL23A1, TMBIM7P, RP11-618M23.1, RP11-739N20.3, RPS15AP7, PHOX2B, CACNG5, RP4-597N16.1, GNAI2P2, AC064836.3, RP11-849F2.7,
RP11-681L4.1, AKR1B1P6, COLEC11, GS1-124K5.9, RP11-534P19.1, SOWAHD, OR11H4, RP11-313H3.1, ACTBP14, CELA2A, RP11-294L11.1, FNDC7, CTC-311G1.2, PKLR, RP11-713C19.1, SLC6A13, TNN, CTC-311G1.1, OR10B1P, COP1P1, ITIH2, RP11-158M2.6, GHSR, RP11-391L3.5, ITGB1BP2,
CTD-2552B11.3, SLC23A1, AC005477.1, THRAP3P1, RP5-930J4.5, CTB-10G5.1, RPL7P35, MGAT4C, TGM6, DRD3, MTCO2P5, RP11-407N17.2, AMPD1, KRABD2, RP11-255B23.1, RP1-182O16.2, AL590762.6, MROH2A, DBX1, BICD1P1, RP11-215P8.1, VHLL, KRT8P28, NPM1P46, VWA3A,
RCC2P8, QRFP, RP11-486O13.5, MED28P1, RP11-184C23.4, AC073551.1, IFNWP9, IFNA10, DLEC1P1, EFCAB8, CMIP, XXBAC-BPG16N22.5, PRR13P4, RP11-63P12.2, CNTN2, OR5AU1, AP000648.6, AC133644.3, CMKLR2, MAMSTR, MPL, OPALIN, ATP2B2, PROZ, RP11-1167A19.6,
AC020550.7, WDR95P, RP11-434I12.5, RP11-59H1.1, RAB3C, RP4-713B5.2, TMPRSS7, THEMIS3P, RP11-472E5.3, LCT, IFNWP15, CFAP74, RP11-179H18.8, RP11-203I16.7, SCGN, RP11-49I11.2, F13B, CTD-2233C11.3, RP11-559N14.6, BNIPL, SMARCE1P3, SCN3B, LDLRAD4, C10orf62, RPL39P5,
COX6CP11, COX4I1P1, RP11-270F18.2, RP11-553L6.3, CCDC73, ADAMTSL4, NDUFB8P2, TPRKBP1, TUBD1, RP11-685B14.3, PPIAP25, NATP, ENTR1P2, RP5-1099C19.2, LRGUK, AC068491.3, PGBD5, RFKP2, RP11-712L6.8, KRT18P35, FCAMR, METTL25B, UCN2, CDHR5, CSNK1E,
TNP2, SIM1, SLC25A39P2, MAP2K3, TKTL2, OR11M1P, RP11-1084J3.1, RP11-75N20.2, MRPL32P1, RP11-402L5.2, RP11-639E23.1, ITIH3, SSX7, SPATA32, KARS1P2, RP11-40B20.1, GABRR1, SDAD1P2, TEX13C, B3GAT3P1, NR5A1, SLC45A2, RP11-409C19.2, F9, SPATA31G1,
RP11-234B24.5, CABLES2, PI4K2A, CTD-2515H24.1, DUXAP6, FABP2, CDC27P1, METTL15P1, CH507-254M2.4, GARIN2, RP11-546B8.1, RPSAP69, MKI67P1, PRKCE, CDC50CP, INF2, HLA-V, GLDCP1, RP11-561G1.3, ASB11, RP11-294J22.5, EFL1P2, RAD23BP2, RP11-462D18.2, DENND2B,
KLHL25, CAPN12, SLC8A3, AC064853.3, ITPRIP, LHFPL4, RP11-383B24.3, IFNWP18, RP11-60E8.3, SYF2P2, PIGPP2, TMEM247, NXPE2P1, CH507-145C22.2, RP11-274J15.2, IFNA17, MLNR, CTB-49A3.1, ZC2HC1B, NXPE1, FHL2, RPSAP67, CYP2C58P, RP11-392A14.9, SNAPC5,
YTHDF2P1, OR2AE1, RP11-666A8.11, CH17-124M20.1, EPHX3, TXNDC2, NDUFB10P1, ADAM5, METRNL, AC079305.5, RASSF10, KLF10, HMGN1P6, MCF2L, CCR12P, GPR151, PIGCP2, RIIAD1, RP11-446E9.1, RPSAP71, RP11-113D19.9, GSTO2, ATP8B5P, RP5-1155K23.4, SLCO1C1,
RP11-54J7.2, OR7E41P, TSLIG2, AC016831.6, SFTPA1, AL590762.7, HPX, SLC25A2, RPS2P1, BTF3P6, KRT8P29, ITIH1, IFNA6, CFHR5, OLFM1, DUSP4, IFNWP5, IFNA4, PMFBP1, SLC6A3, RP11-385D13.1, MARK2P12, SLC9A3P3, ONECUT1, AK4P2,
RPS29P6, FGF16, TRPS1, NAT8B, KLHL35, RP11-529F4.1, RBBP8NL, RP11-430C7.2, RPP40P2, CYP51A1P2, KRT18P67, ATG12P2, MINDY1, AC002056.3, RBM47, MSH4, NUAK2, DIPK1A, MAP3K19, MORN4, NAALAD2, ASS1P5, TBXT, UBE2CP3, RCC2P7
